Organism: Homo sapiens
Source: Enrichr library COMPARTMENTS Curated 2025
Set type: proteins located in a subcellular compartment
Resource: https://compartments.jensenlab.org/Search

Genes (35):
- AFTPH (aftiphilin)
- AP1B1 (adaptor related protein complex 1 subunit beta 1)
- AP1G1 (adaptor related protein complex 1 subunit gamma 1)
- AP1G2 (adaptor related protein complex 1 subunit gamma 2)
- AP1M1 (adaptor related protein complex 1 subunit mu 1)
- AP1M2 (adaptor related protein complex 1 subunit mu 2)
- AP1S1 (adaptor related protein complex 1 subunit sigma 1)
- AP1S2 (adaptor related protein complex 1 subunit sigma 2)
- AP1S3 (adaptor related protein complex 1 subunit sigma 3)
- AP2A1 (adaptor related protein complex 2 subunit alpha 1)
- AP2A2 (adaptor related protein complex 2 subunit alpha 2)
- AP2B1 (adaptor related protein complex 2 subunit beta 1)
- AP2M1 (adaptor related protein complex 2 subunit mu 1)
- AP2S1 (adaptor related protein complex 2 subunit sigma 1)
- AP3B1 (adaptor related protein complex 3 subunit beta 1)
- AP3B2 (adaptor related protein complex 3 subunit beta 2)
- AP3D1 (adaptor related protein complex 3 subunit delta 1)
- AP3M1 (adaptor related protein complex 3 subunit mu 1)
- AP3M2 (adaptor related protein complex 3 subunit mu 2)
- AP3S1 (adaptor related protein complex 3 subunit sigma 1)
- AP3S2 (adaptor related protein complex 3 subunit sigma 2)
- AP4B1 (adaptor related protein complex 4 subunit beta 1)
- AP4E1 (adaptor related protein complex 4 subunit epsilon 1)
- AP4M1 (adaptor related protein complex 4 subunit mu 1)
- AP4S1 (adaptor related protein complex 4 subunit sigma 1)
- AP5B1 (adaptor related protein complex 5 subunit beta 1)
- AP5M1 (adaptor related protein complex 5 subunit mu 1)
- AP5S1 (adaptor related protein complex 5 subunit sigma 1)
- AP5Z1 (adaptor related protein complex 5 subunit zeta 1)
- CLBA1 (clathrin binding box of aftiphilin containing 1)
- SGIP1 (SH3GL interacting endocytic adaptor 1)
- SLC18A3 (solute carrier family 18 member A3)
- STON1 (stonin 1)
- STON2 (stonin 2)
- SYNRG (synergin gamma)

Gene set: AP-TYPE MEMBRANE COAT ADAPTOR COMPLEX
